Cell type: Tissue-resident macrophage, Lung, Non-small Cell Lung Cancer
Species: Homo sapiens
Database: CellMarker 2.0
Cell Ontology: CL:0000864
Papers: Bone morphogenetic protein 7 promotes resistance to immunotherapy. Nature communications 2020 (PMID 32973129)
Tissue: Lung
Condition: Non-small Cell Lung Cancer

Marker genes (1):
- CD68 (CD68 molecule): experiment (PMID 32973129)
